Organism: Homo sapiens
Source: Human Phenotype Ontology gene annotations

Genes with this phenotype in their diseases (3):
- IKBKG (inhibitor of nuclear factor kappa B kinase regulatory subunit gamma): immunodeficiency 33 (OMIM:300636)
- IL12RB1 (interleukin 12 receptor subunit beta 1): Mendelian susceptibility to mycobacterial diseases due to complete IL12RB1 deficiency (ORPHA:319552, frequent)
- IRF1 (interferon regulatory factor 1): immunodeficiency 117 (OMIM:620668, 1/2)

Phenotype: Disseminated non-tuberculous mycobacterial infection
Disseminated infection with non-tuberculous mycobacteria (NTM), involving multiple organ systems that occurs in the context of immune deficiency.
Identifier: HP:0032283
Synonyms: Disseminated non-tuberculous mycobacteriosis; Disseminated nontuberculous mycobacterial infection; Disseminated NTM infection; Severe non-tuberculosis mycobacteria infection
Parent terms: is a Opportunistic bacterial infection; is a Non-tuberculous mycobacterial infection
